Organism: Homo sapiens
Source: miEAA, GO Annotations indirect mature

microRNAs (37):
hsa-miR-129-5p, hsa-miR-1303, hsa-miR-1827, hsa-miR-1910-3p, hsa-miR-26b-5p, hsa-miR-29a-3p, hsa-miR-29b-3p, hsa-miR-29c-3p, hsa-miR-3189-3p, hsa-miR-335-3p, hsa-miR-3612, hsa-miR-3680-3p, hsa-miR-3945, hsa-miR-4253, hsa-miR-4327, hsa-miR-4424, hsa-miR-450b-5p, hsa-miR-4537, hsa-miR-4539, hsa-miR-455-3p, hsa-miR-4695-5p, hsa-miR-4724-5p, hsa-miR-507, hsa-miR-526b-5p, hsa-miR-557,
hsa-miR-5584-3p, hsa-miR-5682, hsa-miR-635, hsa-miR-6499-3p, hsa-miR-650, hsa-miR-6511a-5p, hsa-miR-6516-5p, hsa-miR-665, hsa-miR-6774-5p, hsa-miR-6840-3p, hsa-miR-6862-5p, hsa-miR-6871-3p

microRNA set: calcium:monoatomic cation antiporter activity (GO:0015368)
